Compound: TRILACICLIB
Species: Homo sapiens
Database: DGIdb

Targets (6):
- CDK6 (cyclin dependent kinase 6): inhibitor; ChEMBL, GuideToPharmacology, TTD
- CDK2 (cyclin dependent kinase 2): inhibitor; GuideToPharmacology
- RB1 (RB transcriptional corepressor 1): JAX-CKB
- CDK7 (cyclin dependent kinase 7): inhibitor; GuideToPharmacology
- CDK4 (cyclin dependent kinase 4): inhibitor; ChEMBL, GuideToPharmacology, TTD
- CDK9 (cyclin dependent kinase 9): inhibitor; GuideToPharmacology
